Organism: Homo sapiens
Source: Gene Ontology annotations
Aspect: biological process
Evidence codes: IBA biological aspect of ancestor; IEA electronic annotation; IMP mutant phenotype

Genes annotated directly (3):
- TRIM15 (tripartite motif containing 15): involved in, IEA
- TRIM10 (tripartite motif containing 10): involved in, IEA
- ZDHHC5 (zDHHC palmitoyltransferase 5): involved in, IMP PMID:31649195; IBA; IEA

Further genes annotated to more specific terms (92):
ADCY7, ANKRD17, BRCC3, BTK, CASP1, CASR, CCDC134, CD14, CD36, CYBA, DDX3X, DDX60, DHX33, DHX35, DHX58, EGFR, F2RL1, GBP2, GBP5, GDI1, GNAS, HDAC6, HERC5, HERC6, HMGB1,
HSP90B1, HSPA1A, HSPA1B, IFI35, KAT2A, KCNK6, LATS1, LATS2, LBP, LRCH4, LTF, LYN, MAP3K7, MAPK8, MARCHF5, MARK4, MAVS, MFHAS1, MSR1, MUL1, MYD88, MYO1F, NAGK, NEK7, NINJ1,
NR1H3, OASL, OR6A2, P2RX7, PIKFYVE, PJA2, PLCG2, PPP2CA, PRKD1, PTPN22, PUM1, PUM2, RNF39, RSAD2, RTN4, SLC15A3, SLC15A4, SLC19A1, SLC46A2, STMP1, SYK, TAB1, TASL, TICAM2, TIRAP,
TLR1, TLR4, TLR6, TLR9, TREML4, TRIM3, TRIM69, USP15, USP17L2, USP50, WDFY1, ZC3HAV1, ZCCHC3, ZDHHC1, ZDHHC3, ZDHHC9, ZNRF1

GO term: positive regulation of pattern recognition receptor signaling pathway
Any process that decreases the rate, frequency or extent of a pattern recognition receptor signaling pathway.
Identifier: GO:0062208
Parent terms: is a positive regulation of signal transduction; is a positive regulation of innate immune response; is a regulation of pattern recognition receptor signaling pathway
Regulates: positively regulates pattern recognition receptor signaling pathway
Child terms with annotated genes: positive regulation of toll-like receptor signaling pathway (4); positive regulation of toll-like receptor 2 signaling pathway (7); positive regulation of toll-like receptor 3 signaling pathway (5); positive regulation of toll-like receptor 4 signaling pathway (15); positive regulation of toll-like receptor 7 signaling pathway (5); positive regulation of toll-like receptor 8 signaling pathway (3); positive regulation of toll-like receptor 9 signaling pathway (12); positive regulation of nucleotide-binding domain, leucine rich repeat containing receptor signaling pathway (6); positive regulation of inflammasome-mediated signaling pathway (33); positive regulation of cGAS/STING signaling pathway (17); positive regulation of MDA-5 signaling pathway (4); positive regulation of RIG-I signaling pathway (13)
